Organism: Homo sapiens
Source: Harmonizome dataset TargetScan Predicted Nonconserved microRNA Targets
Set type: microRNA
Association: target gene-microRNA associations predicted using nonconserved miRNA seed sequences
Measurement: association by computational motif search

Genes (419):
PSMC2, ZNF678, RB1CC1, ARL15, PLCD4, ABCA12, SAXO2, NUF2, TMEM258, UGT2B17, NARS1, SLC47A2, TESPA1, CPA3, PDLIM5, ATP6V1D, KRTAP19-6, GREM1, DIPK1A, SUMO1, C17orf75, OPTN, OIP5, VGLL3, BMPR1B,
APOBEC3A, MPDZ, CAT, ZNF557, ABCG8, DRD1, DDHD2, DCTN3, CFAP92, CCL1, PEX19, QSOX2, HSPA1B, SYNE1, RMP64, KHDC1, SLC6A6, TEX35, CTTNBP2NL, RORC, GMNC, PLPBP, SMNDC1, VWC2L, HCFC2,
MOBP, BOLL, SLC9A2, MS4A6A, ZNF264, PDCL, ALG2, SGK2, ALDH1A3, TBC1D17, GCOM1, DCDC2, RGS7, RSL1D1, MCM9, AKAP1, MTARC2, VPS35L, SPP1, ARL6IP1, MYOZ3, CLTC, IDO2, SKA2, LAMP2,
ANXA11, RBFA, C16orf86, APPL1, ITPK1, KCNE1, WDR72, CCDC169, HSD3B2, KCNJ5, MFAP4, KCNRG, NWD1, CA6, ATP2C1, SEC22A, C5orf46, ST6GALNAC3, PGP, DPH3, MALL, ODAD1, TLR6, CCR2, SMOC2,
TUFM, FANCA, TAOK1, PLEKHF1, PA2G4, DYNLT5, ADGRF1, DDX31, WHRN, HAPSTR1, ANKRD24, PRRC1, RPS10-NUDT3, SNAP47, MGLL, KLHDC7A, PAPSS1, SLC7A13, LRRN4CL, ANLN, CISH, PSMB11, CITED4, CD14, LIN28B,
RAB11FIP5, PGCKA1, DRG2, NUDT3, BTN2A1, WIPI2, TNFRSF13C, LETM2, FIBIN, ASTN1, RAD51B, TMEM151A, PDLIM2, FCHO2, SLC22A15, CREB3L2, PAPLN, STARD7-AS1, EOLA1, CFAP97, CIMIP6, HEYL, TRDN, DPH6, CLN8,
TRUB1, POGLUT1, NUP50, SPIN3, ZCCHC8, ALG10B, TPM2, NMUR1, SLFNL1, NOS1AP, RHOF, KAT2A, AFG3L2, MICOS10-NBL1, DDHD1, KIF6, TSLP, MSTO1, UBL4A, ADGRF5, CDC40, PKD2, USP33, NBL1, ADCY2,
EXD2, NALCN, FTSJ1, PROSER3, MERTK, ROBO1, FAM20A, FLYWCH1, BRME1, SFXN3, GPR156, PPP1R15B, H2AX, FOXRED1, HOPX, FAM149B1, MARF1, DDX17, AZIN1, TGIF2, C19orf47, NACA, PROS1, PLD2, ARL13B,
CCDC13, SLC25A13, PPHLN1, WDCP, NBN, SRD5A2, OGFOD1, NPAS2, MEGF8, KRTAP5-5, ZNF397, FUT1, IL6R, DOHH, DSTYK, ZBTB40, CBY1, BNIP5, ANKRD26, FAM178B, ZNF133, HNRNPH3, GOLPH3, ESRP1, PRKAG3,
CYBC1, DAZAP1, NAA11, HCRTR1, LRRC27, GEMIN8, KIAA1755, TMEM267, MAEA, TMC2, CDH6, SLC6A2, KCNK15, YPEL1, AMIGO3, TEDDM1, MRTFA, TENM4, RIN2, RBMXL2, TMEM167A, PASD1, LARS1, SELENOP, ZNF275,
CPT1A, PRDM9, ENPP1, SLC30A6, NRG4, RIPPLY1, SEC22B, CCND3, TBC1D8, TTPA, SYT1, SP4, CHD2, GAL3ST3, TBC1D31, TRAT1, FBXO4, HOXC13, CC2D1B, GPR65, GABRG1, MYOC, CRY2, KIF24, PCNT,
MARK1, MACROD2, KIAA0040, MIB1, KRTAP4-4, RPL15, ZC3H12A, HDX, RNASEH2C, LOC100533997, ZNF318, MRPL17, KCND2, AP1G1, CDK20, DNAAF6, SLC25A40, HACD3, LMTK2, MAGEA12, SIRT3, SURF4, LGALS8, MAGEA8, MAGEA5P,
SNX20, SLC3A2, KRT38, ZNF562, SEMA4D, CLEC3A, ZBTB35, MINPP1, DNMT3A, GZMA, BZW2, PAMR1, EPHA3, ZFP28, SNX11, LINC02909, EIF3I, SIM2, MACC1, QSOX1, SPATA6, GPATCH2, MAGEA1, CHDH, SEMA4B,
WDR41, ADD2, ADD1, COTL1, RHEB, MAGEA9B, ULK2, RP2, NFKB1, ATP6V1G3, ST8SIA5, DSCC1, ACBD3, MAGEA9, UQCR10, SSBP1, ZIM2, CD247, OXTR, CCDC169-SOHLH2, NOTCH3, TAPBP, ELP3, TAF11, PRND,
MYSM1, GNA13, CARINH, NUDT8, BTF3L4, SLC5A6, HIGD1A, SSR1, CD244, KLHL8, CYP11B2, POM121, TBL2, CCDC14, RAG1, WWP2, SOHLH2, KIT, POM121C, SLC22A7, TIMM10B, OGFOD2, PAN2, ZP4, MAGEA4,
SLC39A11, UGT3A1, AKAP13, CHTF8, TAFAZZIN, OTUD5, JAM2, SLC12A3, RBBP7, RAPH1, MYL3, GPATCH2L, GALNT8, NEFL, FCRL2, PTPN11, ANXA6, EVI2A, S100A7A, CHMP3, CREM, SHROOM3, CWF19L2, SYNPR, VIPR1,
RNF103-CHMP3, CCKBR, VPS45, MAP6, CISD1, KCNB1, TMEM25, CT62, ASAP3, ICE1, HBD, ACTN1, ZPBP2, PPM1G, CNOT7, KCTD16, SPRR4, TRIM67, NEK11

Set: hsa-miR-4786-3p
Link: http://www.targetscan.org/cgi-bin/targetscan/vert_70/targetscan.cgi?mirg=hsa-miR-4786-3p
